microRNA set: KLC1
Species: Homo sapiens
Database: miEAA, miRTarBase mature

microRNAs (2):
- hsa-miR-197-3p
- hsa-miR-34a-5p
